# C-methyltransferase activity

Organism: Mus musculus
Source: Gene Ontology annotations
Aspect: molecular function
Evidence codes: IEA electronic annotation; ISO sequence orthology; ISS sequence or structural similarity

Catalysis of the transfer of a methyl group to the carbon atom of an acceptor molecule.

Genes annotated directly (1):
- Trmt2a (TRM2 tRNA methyltransferase 2A): enables, ISS; IEA; ISO

Further genes annotated to more specific terms (7):
- Nop2 (NOP2 nucleolar protein)
- Trmt2b (TRM2 tRNA methyltransferase 2B)
- Nsun5 (NOL1/NOP2/Sun domain family, member 5)
- Nsun6 (NOL1/NOP2/Sun domain family member 6)
- Coq5 (coenzyme Q5 methyltransferase)
- Nsun2 (NOL1/NOP2/Sun domain family member 2)
- Nsun4 (NOL1/NOP2/Sun domain family, member 4)

Identifier: GO:0008169
Parent terms: is a methyltransferase activity
Child terms with annotated genes: 2-methoxy-6-polyprenyl-1,4-benzoquinol methyltransferase activity (1); rRNA (cytosine-C5-)-methyltransferase activity (5); rRNA (uridine-C5-)-methyltransferase activity (1)
